GPBP1L1
Homo sapiens, miEAA, miRTarBase mature

microRNAs (49):
hsa-miR-1226-3p, hsa-miR-137-3p, hsa-miR-20a-3p, hsa-miR-218-5p, hsa-miR-223-5p, hsa-miR-25-3p, hsa-miR-26b-5p, hsa-miR-297, hsa-miR-30e-5p, hsa-miR-3163, hsa-miR-32-3p, hsa-miR-32-5p, hsa-miR-329-5p, hsa-miR-3613-3p, hsa-miR-363-3p, hsa-miR-3650, hsa-miR-3659, hsa-miR-367-3p, hsa-miR-409-5p, hsa-miR-4455, hsa-miR-4490, hsa-miR-4658, hsa-miR-4686, hsa-miR-4711-5p, hsa-miR-487a-5p,
hsa-miR-487b-5p, hsa-miR-511-3p, hsa-miR-544a, hsa-miR-548at-5p, hsa-miR-548c-3p, hsa-miR-548l, hsa-miR-548n, hsa-miR-5580-3p, hsa-miR-561-3p, hsa-miR-567, hsa-miR-574-5p, hsa-miR-609, hsa-miR-664b-5p, hsa-miR-6738-3p, hsa-miR-6772-5p, hsa-miR-6776-5p, hsa-miR-6790-5p, hsa-miR-6818-5p, hsa-miR-6867-5p, hsa-miR-6892-5p, hsa-miR-7112-3p, hsa-miR-9-5p, hsa-miR-92a-3p, hsa-miR-92b-3p
